Organism: Homo sapiens
Source: miEAA, miRPathDB KEGG mature

microRNAs (87):
hsa-miR-486-5p, hsa-miR-1-3p, hsa-miR-133a-3p, hsa-miR-574-3p, hsa-miR-4260, hsa-miR-125b-5p, hsa-miR-27b-3p, hsa-miR-142-5p, hsa-miR-429, hsa-miR-145-5p, hsa-miR-597-5p, hsa-miR-409-3p, hsa-miR-7106-3p, hsa-miR-4528, hsa-miR-181a-5p, hsa-miR-449a, hsa-miR-449b-5p, hsa-miR-22-3p, hsa-miR-101-3p, hsa-miR-140-5p, hsa-miR-27a-3p, hsa-miR-144-5p, hsa-miR-133a-5p, hsa-miR-221-3p, hsa-miR-200b-3p,
hsa-miR-128-3p, hsa-miR-550a-3p, hsa-miR-224-5p, hsa-miR-802, hsa-miR-450a-2-3p, hsa-miR-143-3p, hsa-miR-548d-3p, hsa-miR-592, hsa-miR-585-3p, hsa-miR-133b, hsa-miR-146a-5p, hsa-miR-194-5p, hsa-miR-93-3p, hsa-miR-6802-5p, hsa-miR-6891-3p, hsa-miR-34b-5p, hsa-miR-6885-5p, hsa-miR-218-5p, hsa-miR-6876-3p, hsa-miR-34c-3p, hsa-miR-182-5p, hsa-miR-150-3p, hsa-miR-214-3p, hsa-miR-1-5p, hsa-miR-542-5p,
hsa-miR-5572, hsa-miR-9-3p, hsa-miR-200c-3p, hsa-miR-125a-5p, hsa-miR-193b-3p, hsa-miR-875-5p, hsa-miR-34c-5p, hsa-miR-624-3p, hsa-miR-323a-3p, hsa-miR-630, hsa-miR-1268a, hsa-miR-7109-5p, hsa-miR-34a-5p, hsa-miR-130a-3p, hsa-miR-5701, hsa-miR-193a-3p, hsa-miR-744-5p, hsa-miR-148a-3p, hsa-miR-200a-3p, hsa-miR-19a-3p, hsa-miR-124-3p, hsa-miR-626, hsa-miR-652-3p, hsa-miR-34a-3p, hsa-miR-204-5p,
hsa-miR-3158-3p, hsa-miR-203a-3p, hsa-miR-6772-5p, hsa-miR-6072, hsa-miR-885-5p, hsa-miR-199a-5p, hsa-miR-205-5p, hsa-miR-1268b, hsa-miR-206, hsa-miR-4508, hsa-miR-31-5p, hsa-miR-33a-3p

microRNA set: Adherens junction
